Organism: Homo sapiens
Source: Harmonizome dataset HMDB Metabolites of Enzymes
Set type: metabolite
Association: protein-metabolite associations by manual literature curation
Measurement: association by literature curation

Genes (34):
PLB1, MOGAT3, MGLL, LPL, PNLIPRP1, CPT1B, P4HB, DGAT2, LIPG, LIPA, LIPF, SLC27A1, APOE, PNLIP, PNPLA4, CEL, CPT2, APOA5, APOC3, MOGAT1, APOA1, MTTP, DGAT1, CETP, CD36,
APOA4, CPT1A, MOGAT2, LIPE, CES1, LIPC, PNLIPRP2, PNPLA3, APOB

Gene set: TG(20:1(11Z)/20:3n6/20:4(8Z,11Z,14Z,17Z))
Link: http://www.hmdb.ca/metabolites/HMDB50656
